# regulation of male gonad development

Organism: Mus musculus
Source: Gene Ontology annotations
Aspect: biological process
Evidence codes: IMP mutant phenotype

Any process that modulates the frequency, rate or extent of male gonad development.

Genes annotated directly (1):
- Insl3 (insulin-like 3): involved in, IMP PMID:10319319

Further genes annotated to more specific terms (12):
Sry Wnt4 Sema3a Cited2 Dhx37 Sox9 Nr5a1 Zfpm2 Dmrt1 Eif2s3y Asmt Wt1

Identifier: GO:2000018
Synonyms: regulation of testicular development; regulation of testis development
Parent terms: is a regulation of gonad development
Regulates: regulates male gonad development
Child terms with annotated genes: negative regulation of male gonad development (2); positive regulation of male gonad development (10)
